synaptonemal complex assembly
Danio rerio, Gene Ontology annotations

The cell cycle process in which the synaptonemal complex is formed. This is a structure that holds paired chromosomes together during prophase I of meiosis and that promotes genetic recombination.

Identifier: GO:0007130
Synonyms: synaptonemal complex formation
Parent terms: is a cellular component assembly; is a chromosome organization involved in meiotic cell cycle; is a synaptonemal complex organization; part of homologous chromosome pairing at meiosis
Child terms with annotated genes: lateral element assembly (1)
Aspect: biological process
Evidence codes: IBA biological aspect of ancestor; IEA electronic annotation; ISS sequence or structural similarity

Genes annotated directly (6):
- bag6l (BCL2 associated athanogene 6, like): involved in, ISS
- gb:ex154042 (expressed sequence EX154042): involved in, IEA
- hormad1 (HORMA domain containing 1): involved in, ISS; IBA
- si:ch211-199g17.9 (si:ch211-199g17.9): involved in, IEA
- sycp1 (synaptonemal complex protein 1): involved in, IEA
- trip13 (thyroid hormone receptor interactor 13): involved in, ISS
